microRNA family: miR-340-5p
Species: Mus musculus
Database: TargetScan Mouse
Method: predicted from conserved seed matches in 3' UTRs; 8mer sites are usually the strongest, then 7mer-m8 and 7mer-A1

Predicted targets whose best site is 7mer-1a (618):
1500009L16Rik, 2410004B18Rik, 9230109A22Rik, Abat, Abhd13, Abhd17c, Acsl1, Adam17, Adamts16, Adamts18, Adat2, Adcy6, Adgrl2, Adgrl4, Aff3, Agap1, Ago1, Ago2, Aldh1a2, Aldh1a3, Amd1, Amer2, Ank, Ankrd13d, Ankrd27,
Ankrd40, Ankrd46, Anln, Anp32e, Ap3b1, Ap3m1, Ap4e1, Arhgap23, Arhgap24, Arhgap29, Arhgap32, Arhgap5, Arhgef26, Ark2c, Arl5a, Asf1a, Asph, Atad1, Atf2, Atf7ip, Atosb, Atp1b2, Atp2a1, Atp8b2, B3galt1,
B3galt2, Banp, Baz1a, Bcl2l2, Bicdl1, Bicral, C2cd2l, C2cd4c, Cables1, Capza1, Casz1, Cblb, Ccdc112, Ccdc122, Ccdc34, Ccdc47, Ccdc50, Cd40lg, Cdc14a, Cdc42se2, Cdc73, Cdk12, Cdk17, Cdk5r1, Cep85,
Cep97, Cept1, Cetn3, Chd7, Chfr, Chic2, Chl1, Chmp4b, Chst11, Chsy3, Chuk, Ckap5, Clcn3, Cldn23, Cldnd1, Clk2, Cltc, Cnnm2, Cntn3, Cobll1, Col4a3, Cops2, Coq10a, Coq5, Coq8a,
Coro1c, Cox11, Cox17, Cpd, Crebbp, Crnkl1, Crtc3, Cry2, Csrp2, Ctnnd1, Cul3, Cul5, Cux1, Cyp20a1, Cyp51, Dbf4, Dcc, Dcun1d1, Dcx, Ddr2, Ddx42, Desi1, Desi2, Dhh, Dhx35,
Dixdc1, Dlc1, Dlgap2, Dll4, Dnajb1, Dnajc11, Dnajc18, Dnal1, Dnm1l, Dnmbp, Dnmt3a, Doc2b, Dock9, Dot1l, Dpp9, Dpy19l3, Dscam, Dtnb, Dusp4, Dyrk2, Edem1, Edem3, Efna2, Efna4, Efnb1,
Eid1, Eif3a, Eloc, Emp1, Emp2, En2, Enah, Enoph1, Epg5, Epha6, Eri1, Erp44, Esrp2, Esyt2, Etv1, Etv6, Evi5, Fa2h, Faf2, Fam117b, Farp1, Fat3, Fbxl16, Fbxl17, Fbxo28,
Fbxo30, Fbxo46, Fbxo8, Fdx1, Fgd6, Fgf7, Fgfr4, Fgr, Fnip2, Foxi3, Foxn2, Foxo4, Foxo6, Fras1, Frrs1l, Fstl4, Fzd3, Gabpa, Gabrb1, Gabrg3, Galnt18, Gan, Gas1, Gata6, Gga2,
Gins2, Gk, Gm13889, Gm15737, Gm20489, Gm28635, Gm614, Gopc, Gpd2, Gpm6a, Gpr137b, Gpr75, Gprc5b, Greb1, Grem2, Gria4, Grid1, Gskip, Gtf2b, Gtf2e2, Gtf3c3, H3f3b, Hacd2, Helz, Hhip,
Hif1a, Hipk2, Hmgn2, Hmgn5, Hnf4g, Hnrnpa2b1, Hnrnpa3, Hnrnpll, Homer2, Hoxb9, Hrk, Hs3st3b1, Hspe1, Hsph1, Iah1, Icam5, Ice1, Id3, Ide, Idh2, Igdcc4, Igf1r, Il4, Inhbc, Ints1,
Irf1, Irx2, Itfg1, Itgb7, Itprid2, Ivns1abp, Jade1, Jam3, Kansl1, Kcnb1, Kcng3, Kcnh5, Kctd1, Kctd15, Kctd6, Kdelr1, Kdm4a, Kdm4c, Kdm6b, Kif1a, Kit, Klf3, Krcc1, Ksr2, Ktn1,
Las1l, Lats1, Ldlrad4, Lgi1, Lgr5, Lin7a, Lin7c, Lmo7, Lmtk2, Lmx1a, Lnx2, Lpcat1, Lpp, Lrp6, Lrrc10b, Lrrc55, Lrrc57, Lrrc8b, Lrrc8c, Lrrcc1, Lrrfip2, Lsm12, Lsm6, Macir, Maf,
Mafg, Mal2, Mamdc2, Man1a2, Map3k7, Map4k4, Mapk1ip1l, Mapk9, Mapkbp1, Mast3, Mboat2, Mcc, Mcmbp, Med19, Memo1, Mfap3l, Mfhas1, Mfn1, Mfsd8, Mgat4a, Mib2, Mideas, Minpp1, Mmab, Mob1b,
Mob3b, Morf4l1, Mphosph9, Mpzl3, Mrpl14, Mrpl47, Msantd3, Msh2, Mstn, Mtdh, Mtf2, Mtpn, Mtus2, Myl6, Myo16, Myo1b, Myo1e, Myrip, N4bp2, N4bp2l2, Ndnf, Ndufb9, Nectin1, Net1, Neto2,
Nfe2l1, Nfkb1, Nhlh1, Nid1, Nkain1, Nkrf, Nod2, Notum, Npm1, Nptx2, Nr2c1, Nr2c2, Nrg1, Nrp1, Nt5c3, Nudt11, Ocln, Osbpl10, Osbpl8, Osm, Otc, Pacrgl, Pag1, Pak2, Pan2,
Papln, Parm1, Pcbp2, Pcdh18, Pcgf2, Pcolce2, Pcsk5, Pcsk9, Pcyt1b, Pdcl, Pde10a, Pde12, Pde4b, Pdhb, Pdk4, Peds1, Phf21a, Phf8, Phldb2, Pi15, Pik3cb, Pitpnb, Pknox1, Pknox2, Plcl1,
Pld5, Plk4, Plp1, Plppr5, Poglut2, Pogz, Pparg, Ppargc1b, Ppp1r12b, Ppp1r15b, Ppp3cc, Ppp6r3, Prdm16, Prdm2, Prkca, Prkra, Prnp, Prpf38b, Prpf40b, Prrg1, Psmb4, Ptch1, Ptchd4, Pten, Ptk2,
Ptpn1, Ptprk, Rab21, Ranbp17, Rasa3, Rassf3, Rbm12b1, Rbm15b, Rbm25, Rbm3, Rbm47, Rfx7, Rgmb, Rgp1, Rgs17, Rgs7bp, Rhob, Ric1, Rif1, Rmnd5a, Rnf11, Rnft1, Ror1, Rorb, Rps6ka4,
Rtn4rl1, Satb1, Sav1, Sbds, Sbf2, Sbno1, Sbno2, Scaper, Scmh1, Scn7a, Sdc3, Sdk2, Sec63, Secisbp2l, Sema4d, Senp6, Sephs1, Septin7, Serinc5, Serpini1, Setd1b, Setx, Sh2b3, Shisa6, Shisal1,
Shoc2, Siah1a, Sim1, Six2, Ski, Skil, Skp1, Slc16a1, Slc16a4, Slc17a5, Slc20a2, Slc25a12, Slc25a26, Slc30a6, Slc30a9, Slc33a1, Slc38a3, Slc38a4, Slc43a1, Slc6a20b, Slc71a2, Slit3, Smad4, Smarca5, Smarcad1,
Smarcc2, Smc3, Smc5, Smurf1, Snrpb, Sntg2, Socs3, Socs4, Sp4, Spata2, Sppl2a, Spred2, Srebf1, Srm, Srsf5, Srsf6, Ss18, Ssh1, Ssr3, Ssx2ip, St8sia2, St8sia5, Stag2, Stam, Stim2,
Stk24, Stx16, Stx5a, Stx7, Styx, Suco, Syde2, Syt7, Taco1, Tanc2, Tapt1, Tarbp1, Tbx5, Tcp1, Tec, Thap3, Thg1l, Thoc1, Timm22, Tlx1, Tmem106b, Tmem132d, Tmem182, Tmem198, Tmem245,
Tmem248, Tmem39a, Tmem51, Tmem64, Tnks, Tnr, Tomm20, Tpp2, Trank1, Trhde, Triml1, Trip4, Trrap, Tsc1, Tsen15, Tspan9, Ttbk2, Ttll7, Tulp4, Twf1, Tyr, Ubald2, Ube2v2, Ube2w, Ubr5,
Uchl5, Unc5c, Unkl, Usf3, Usp13, Usp18, Usp28, Usp7, Uvrag, Uxs1, Vasn, Vasp, Vps29, Vps4a, Vstm2b, Wasf2, Wnt3, Xpo4, Xpo7, Xpot, Xrcc5, Yes1, Ywhaq, Zbtb1, Zbtb16,
Zbtb21, Zbtb44, Zbtb7c, Zdhhc20, Zfp292, Zfp384, Zfp395, Zfp422, Zfp518b, Zfp598, Zfp618, Zfp652, Zfp704, Zfp740, Zfp839, Zfyve16, Znrf2, Zswim5

Predicted targets whose best site is 7mer-m8 (286):
Abca1 Abcc5 Acap2 Acbd4 Acin1 Acvr1c Aff4 Alas1 Ammecr1 Ankib1 Ankrd10 Anxa10 Aplf Appbp2 Ar Arf4 Arhgap35 Arid1a Arid1b Arid2 Arrdc3 Atp13a3 Atp2b4 Atxn7l2 Avpr1a
Baz2a Bbx Bche Bcor Bhlhe41 Bmi1 Bmpr1a Btaf1 Btbd10 Caln1 Camk2a Camta1 Carm1 Cast Cav2 Cd2ap Cd47 Cdc40 Cdon Cenpl Cep15 Chmp7 Cit Clcn5 Cmtm6
Cnep1r1 Cnot6 Cntnap2 Cog3 Creb1 Cul4a Cxadr Cycs Cyp7b1 Dcaf5 Ddx5 Dgke Dhx40 Dlg1 Dlg2 Dlx3 Dnajc25 Dnajc27 Dock3 Dusp2 Elavl2 Epha7 Epn2 Ern1 Fam120c
Fam91a1 Fbxo21 Fbxo3 Fbxo38 Fgf13 Fgf16 Fign Fip1l1 Flrt2 Galnt2 Garre1 Gas7 Glra2 Gm17349 Gm20388 Gmcl1 Gng12 Gnpda2 Golga1 Grin2b Gtf3c2 Has3 Hdac4 Herpud1 Hipk1
Hnrnpu Homer1 Homez Hoxa1 Hoxa10 Hspa4l Hycc1 Id2 Iffo2 Igf1 Insm1 Ipmk Ipo7 Iqsec1 Irf9 Irs1 Itga9 Itpkc Jak1 Jcad Kcnk1 Kif5c Klf10 Klhl9 Kmt2d
Kmt5a Lclat1 Lcorl Lhx1 Lsm1 Lzic Magi3 Maml1 Man1a Map3k1 Map4k3 Marchf7 Mb21d2 Mbip Med14 Meis2 Mib1 Mpped2 Myo1c Myt1l Nck1 Nck2 Ncoa2 Necab1 Nek4
Nek7 Nhlh2 Nhsl2 Nop58 Npat Nr3c1 Nr4a3 Nsd1 Onecut2 Otud4 Pak3 Palm3 Pam Pank3 Pbx1 Pcdh19 Pcdhb7 Pdgfra Pfn2 Phip Pik3ap1 Pik3ca Plagl2 Plekha3 Plin4
Plk1 Poglut3 Popdc1 Pou3f1 Pou3f2 Pou3f3 Ppip5k2 Ppl Ppp1r13b Ppp3ca Prkg1 Proser1 Prox1 Ptbp2 Ptprb Pum1 Pum2 Rab11b Rab35 Ranbp2 Rap1a Rapsn Rasef Rbms1 Rcn2
Rest Retreg1 Rint1 Rlim Rnf150 Rnf169 Rps6ka3 Rsf1 Rsrc2 S1pr1 Samd12 Scoc Selenok Selenot Serbp1 Sesn3 Setd3 Sgcd Sh3rf3 Shc3 Sirt7 Siva1 Six4 Slc16a12 Slc23a2
Slc24a2 Slc35e2 Slc6a6 Slc72a1 Slit1 Snx11 Snx3 Sort1 Sox11 Spag1 Spag9 Spire1 Ssbp2 Stau1 Stk35 Strn3 Stt3b Stx3 Sumo2 Taf4 Tafa1 Tbr1 Tcf21 Tead1 Tenm3
Tenm4 Tfap2b Tiam1 Tmem229a Tnik Tnrc6c Tsc22d2 Tspan14 Tspan3 Tut4 U2surp Ube2e3 Ube2z Ubl3 Ubxn7 Vps54 Wipf1 Wnt11 Wnt7a Xrn1 Ywhae Yy1 Yy2 Zbtb12 Zbtb20
Zbtb34 Zbtb46 Zc3h12c Zdhhc21 Zfand1 Zfp24 Zfp275 Zfp282 Zfp382 Zfp516 Znhit6

Predicted targets whose best site is 8mer (357):
2510009E07Rik A830018L16Rik AA986860 Aadat Abcg1 Acadl Acsm2 Actc1 Actr3 Adad1 Adamts1 Adamts20 Adamts5 Adgrb3 Adgrl3 Ago3 Agps Ahr Ahsa2 Ak4 Alcam Als2 Ankrd28 Aph1a Apln
Arf6 Arg1 Arhgef6 Arl4a Arl4c Armc8 Arpp19 Asb7 Asxl3 Atf1 Atf6 Atp1b1 Atp2b3 Atp7a Bbs9 Blcap Bmp2k Bmp5 Brd1 Cacna1e Cadm3 Calm1 Capn10 Capn7 Caprin2
Casd1 Cask Cbx7 Ccdc171 Ccdc88a Ccne2 Ccng2 Ccr1 Cdc42bpg Cdh12 Cdh9 Cep57 Chdh Chm Chml Cinp Cirsr Cldn8 Clip4 Cntn4 Copa Coprs Cpeb3 Creld2 Csmd3
Ctsl Cwc25 Cxcl14 Cyld Cyp26b1 D16Ertd472e Dcaf12 Dcun1d5 Dennd10 Dio2 Dipk2a Dmd Dpp10 Dpy19l2 Dscc1 Dydc1 E2f7 Eaf1 Eda2r Eef1akmt2 Eif1ax Eif3j1 Eif5a2 Eif5b Elavl4
Enpp5 Epas1 Ercc6 Erich3 Ero1b Etfdh Exd2 Exoc5 F13a1 Fam171b Fastkd2 Fbxl3 Fbxo45 Fchsd2 Fgf12 Fgf4 Fhip1b Fhl2 Fzd9 Galc Galnt13 Galnt3 Gdnf Gemin5 Gen1
Gja3 Glce Gm4847 Gm6133 Gng13 Gpr15 Gstcd Gtf2a1 Gucy1b1 Guf1 H3f3a Hdlbp Heatr3 Hecw2 Hivep2 Hmgb1 Hnrnph3 Hook3 Hoxb2 Hpd Hs2st1 Igf2bp3 Igfbp3 Igsf10 Iigp1c
Il18 Il21 Ing3 Irf2bp1 Itga6 Itgb1 Jph1 Kat6b Kbtbd12 Kcna4 Kcnh7 Kcnj16 Kcnq3 Kcns3 Kdr Kif13a Klhl28 Kpna4 Krit1 Krtap20-2 Lbr Ldb2 Lims1 Lrp12 Lrp1b
Lrp2 Lrp8 Luzp2 Lyl1 Lypla1 Macf1 Map3k2 Mapk14 Mat2a Mdga2 Med12l Med17 Med28 Megf9 Mettl16 Mex3a Mical2 Mims1 Miso1 Mlh3 Mpp3 Msl1 Msrb3 Mtfr1 Mtus1
Mylip Myo9a Ncapg2 Ndfip2 Nexmif Nfat5 Nfatc3 Nfe2l2 Noc3l Nog Nova2 Npas4 Npnt Nr1d2 Nsg2 Nsun3 Nucks1 Odam Ogfod2 Olfm3 Onecut1 Osbpl6 P2rx4 P2ry10 Paip1
Pappa2 Parva Pcdhb18 Pcgf3 Pcmtd1 Pdik1l Pdp2 Pds5b Phospho2 Plat Plekha7 Plet1 Plxdc2 Plxnd1 Pof1b Polr1f Pou2f1 Pou3f4 Ppp1r13l Prdm11 Prkar2b Prpf40a Psmd9 Ptpre Pura
Qrsl1 Qser1 Rab11a Rabep1 Rad21l Rad9b Ranbp1 Rapgef6 Rars2 Rassf2 Rb1cc1 Rbbp6 Rbm24 Rc3h2 Reps2 Retreg2 Rev3l Rffl Rhoa Rnf146 Rnh1 Robo1 Rps6ka5 Rps6ka6 Rps6kb1
Samtor Scarb2 Scn1a Senp5 Serinc3 Serpina10 Set Sfpq Sft2d3 Sgip1 Sgk3 Sh3gl3 Sh3kbp1 Shank1 Shq1 Skp2 Slc1a2 Slc24a4 Slc30a10 Slc35d3 Slc5a3 Slk Smad2 Snhg16 Snx6
Sowahc Spock2 Srgap1 Steap2 Strn Stt3a Stxbp4 Sugt1 Sun1 Svil Syap1 Syncrip Syt6 Tasl Tax1bp1 Tbc1d8b Tbl1xr1 Tdo2 Tex46 Tipin Tmem108 Tmem33 Tmem35a Tmem60 Tnks2
Tns1 Tom1l1 Triqk Trpm3 Ttc9c Ttpa Uba3 Ube2d1 Ubr3 Upk1b Usp15 Usp25 Usp9x Vbp1 Vgll3 Vmp1 Xpr1 Yod1 Ythdf3 Ywhah Zbtb37 Zbtb7a Zcchc14 Zdhhc15 Zfp235
Zfp503 Zfp513 Zfp664 Zfp770 Zfp84 Zfpm2 Zzz3
